# abnormal cochlear ihc efferent innervation pattern

Organism: Mus musculus (genes given as human orthologs)
Source: Harmonizome dataset MPO Gene-Phenotype Associations
Set type: phenotype
Association: gene-phenotype associations from phenotyping studies of knockout mice
Measurement: association by various assays depending on phenotype

any changes in the morphology of the normally dense plexus of efferent terminals that contact radial fibers of the spiral ganglion below cochlear IHCs or of the sparser plexus of terminals positioned around IHC somata; normally, lateral olivocochlear neurons, which are found in and/or around the lateral superior olive, project mainly to the ipsilateral cochlea and terminate mostly on dendritic fibers below IHCs (Mammalian Phenotype Ontology, MP_0004633)

Genes (7):
- CACNA1D (calcium voltage-gated channel subunit alpha1 D)
- CHRNA10 (cholinergic receptor nicotinic alpha 10 subunit)
- CHRNA9 (cholinergic receptor nicotinic alpha 9 subunit)
- PAX8 (paired box 8)
- PSAP (prosaposin)
- SLC17A8 (solute carrier family 17 member 8)
- SLITRK6 (SLIT and NTRK like family member 6)

Link: http://www.informatics.jax.org/searches/Phat.cgi?id=MP:0004633
